microRNA set: GO0006515 misfolded or incompletely synthesized protein catabolic process
Species: Mus musculus
Database: miEAA, miRWalk GO mature

microRNAs (5):
mmu-miR-362-5p mmu-miR-758-3p mmu-miR-340-5p mmu-miR-324-3p mmu-miR-17-5p
